PRMT8
Homo sapiens, Harmonizome dataset NURSA Protein-Protein Interactions

protein arginine methyltransferase 8. Arginine methylation is a widespread posttranslational modification mediated by arginine methyltransferases, such as PRMT8. Arginine methylation is involved in a number of cellular processes, including DNA repair, RNA transcription, signal transduction, protein compartmentalization, and possibly protein translation (Lee et al., 2005 [PubMed 16051612]).[supplied by OMIM, Mar 2008] (NCBI Entrez Gene Database, 56341)

Link: http://www.ncbi.nlm.nih.gov/gene/56341
Set type: interacting protein
Association: protein-protein associations by co-occurrence of proteins in complexes recovered using IP-MS
Measurement: protein complex by immuno-precipitation followed by mass spectrometry

Genes (1):
PRMT1
